# regulation of cell fate specification (GO:0042659)

Organism: Drosophila melanogaster
Source: FlyEnrichr library GO Biological Process 2018
Set type: genes annotated to a Gene Ontology biological process

Genes (18):
- aos (argos)
- bun (bunched)
- chm (chameau)
- Dr (Drop)
- exd (extradenticle)
- eya (eyes absent)
- H15 (H15)
- hth (homothorax)
- lbe (ladybird early)
- lbl (ladybird late)
- mid (midline)
- pros (prospero)
- salm (spalt major)
- sv (shaven)
- ttk (tramtrack)
- Ubx (Ultrabithorax)
- ush (u-shaped)
- wg (wingless)
